INTS1 (Homo sapiens): relations recorded in curated interaction databases

INTS1 interacts with ADAR (BioGRID) [PMID 32433965]; ADGRG2 (BioGRID) [PMID 33961781]; ALDH3A2 (IntAct/BioGRID) [PMID 26186194, 28514442, 33961781]; APLNR (IntAct/BioGRID) [PMID 28514442, 33961781]; AQP3 (BioGRID) [PMID 33961781]; AVPR2 (BioGRID) [PMID 33961781]; B3GNT8 (BioGRID) [PMID 33961781]; BRD4 (BioGRID) [PMID 32416067]; BSG (BioGRID) [PMID 33961781]; BTNL9 (BioGRID) [PMID 33961781]; C3orf18 (BioGRID) [PMID 33961781]; CBX1 (IntAct) [PMID 21888893]; CCDC8 (BioGRID) [PMID 24711643]; CD70 (BioGRID) [PMID 33961781]; CD80 (BioGRID) [PMID 33961781]; CDC5L (IntAct/BioGRID) [PMID 20467437]; CDK10 (BioGRID) [PMID 36736316]; CDK9 (BioGRID) [PMID 36736316]; CEP192 (IntAct) [PMID 35709258]; CFH (BioGRID) [PMID 34943047]; CFTR (IntAct) [PMID 36012204]; CIC (BioGRID) [PMID 29844126]; CIT (BioGRID) [PMID 31586073]; CMKLR1 (BioGRID) [PMID 33961781]; COMTD1 (BioGRID) [PMID 33961781].
INTS1 interacts with CTAG2 (BioGRID) [PMID 33961781]; CTDP1 (IntAct/BioGRID) [PMID 16239144, 31240132]; CUL3 (BioGRID) [PMID 35563538]; CXCL16 (BioGRID) [PMID 33961781]; CYB5B (BioGRID) [PMID 33961781]; DEAF1 (IntAct) [PMID 16169070]; DGCR2 (BioGRID) [PMID 33961781]; DHX15 (DIP) [PMID 18562274]; DRD4 (BioGRID) [PMID 33961781]; EED (BioGRID) [PMID 24457600]; EFNA4 (BioGRID) [PMID 33961781]; EIF4A3 (BioGRID) [PMID 29395067]; ELOA (BioGRID) [PMID 33298525]; ERCC3 (DIP) [PMID 18562274]; ESR1 (IntAct/BioGRID) [PMID 21182205, 31527615]; EZH2 (BioGRID) [PMID 27634302]; F2RL1 (BioGRID) [PMID 33961781]; FAM174A (BioGRID) [PMID 33961781]; FANCD2 (BioGRID) [PMID 31180492]; FFAR1 (BioGRID) [PMID 33961781]; FPR1 (BioGRID) [PMID 33961781]; FZD10 (BioGRID) [PMID 33961781]; GCGR (BioGRID) [PMID 33961781]; GPR150 (BioGRID) [PMID 33961781]; GPR17 (BioGRID) [PMID 33961781].
INTS1 interacts with GPR182 (BioGRID) [PMID 33961781]; GPR45 (BioGRID) [PMID 33961781]; GPR55 (BioGRID) [PMID 33961781]; GTF2B (DIP) [PMID 18562274]; GTF2F2 (DIP) [PMID 18562274]; GTF2H1 (DIP) [PMID 18562274]; GZMH (BioGRID) [PMID 33961781]; H2BC10 (BioGRID) [PMID 34079125]; H2BC4 (BioGRID) [PMID 34079125]; H2BC6 (BioGRID) [PMID 34079125]; H2BC7 (BioGRID) [PMID 34079125]; H2BC8 (BioGRID) [PMID 34079125]; H3-3A (BioGRID) [PMID 36089195]; H3-3B (BioGRID) [PMID 36089195]; H3C1 (IntAct/BioGRID) [PMID 29568061]; H3C10 (IntAct/BioGRID) [PMID 29568061]; H3C11 (IntAct/BioGRID) [PMID 29568061]; H3C12 (IntAct/BioGRID) [PMID 29568061]; H3C2 (IntAct/BioGRID) [PMID 29568061]; H3C3 (IntAct/BioGRID) [PMID 29568061]; H3C4 (IntAct/BioGRID) [PMID 29568061]; H3C6 (IntAct/BioGRID) [PMID 29568061]; H3C7 (IntAct/BioGRID) [PMID 29568061]; H3C8 (IntAct/BioGRID) [PMID 29568061]; H4C1 (BioGRID) [PMID 27248496, 30804502].
INTS1 interacts with H4C11 (BioGRID) [PMID 27248496, 30804502]; H4C12 (BioGRID) [PMID 27248496, 30804502]; H4C13 (BioGRID) [PMID 27248496, 30804502]; H4C14 (BioGRID) [PMID 27248496, 30804502]; H4C15 (BioGRID) [PMID 27248496, 30804502]; H4C16 (BioGRID) [PMID 27248496, 30804502]; H4C2 (BioGRID) [PMID 27248496, 30804502]; H4C3 (BioGRID) [PMID 27248496, 30804502]; H4C4 (BioGRID) [PMID 27248496, 30804502]; H4C5 (BioGRID) [PMID 27248496, 30804502]; H4C6 (BioGRID) [PMID 27248496, 30804502]; H4C8 (BioGRID) [PMID 27248496, 30804502]; H4C9 (BioGRID) [PMID 27248496, 30804502]; HCRTR2 (BioGRID) [PMID 33961781]; HCST (BioGRID) [PMID 33961781]; HLA-B (BioGRID) [PMID 33961781]; HSD17B13 (BioGRID) [PMID 33961781]; IL13RA2 (BioGRID) [PMID 33961781]; IL2RA (BioGRID) [PMID 33961781]; ILVBL (IntAct/BioGRID) [PMID 28514442, 33961781]; INTS10 (IntAct/DIP/BioGRID) [PMID 16239144, 18562274, 20133760, 32647223]; INTS11 (IntAct/BioGRID) [PMID 20133760, 32647223]; INTS12 (IntAct/DIP/BioGRID) [PMID 18562274, 20133760, 26344197, 28514442, 33961781]; INTS13 (IntAct/BioGRID) [PMID 20133760, 26344197, 32647223]; INTS14 (IntAct/BioGRID) [PMID 20133760, 26496610, 32647223, 35271311].
INTS1 interacts with INTS15 (BioGRID) [PMID 20133760]; INTS2 (DIP/BioGRID) [PMID 18562274, 20133760, 26344197]; INTS3 (BioGRID) [PMID 20133760, 26344197]; INTS4 (IntAct/BioGRID) [PMID 20133760, 32647223]; INTS5 (BioGRID) [PMID 20133760, 35271311]; INTS6 (DIP/BioGRID) [PMID 18562274, 20133760, 34004147]; INTS6L (BioGRID) [PMID 20133760]; INTS7 (IntAct/BioGRID) [PMID 20133760, 26344197, 32647223]; INTS8 (BioGRID) [PMID 20133760]; INTS9 (IntAct/BioGRID) [PMID 20133760, 32647223]; IQCF1 (BioGRID) [PMID 26186194, 33961781]; JTB (BioGRID) [PMID 33961781]; KIR2DS2 (BioGRID) [PMID 26186194, 33961781]; KLRC4 (BioGRID) [PMID 33961781]; KRTCAP2 (BioGRID) [PMID 33961781]; MAD2L2 (BioGRID) [PMID 30154076]; MAS1 (BioGRID) [PMID 33961781]; MBD6 (BioGRID) [PMID 36180891]; MED17 (DIP) [PMID 18562274]; MED27 (DIP) [PMID 18562274]; MFSD4A (BioGRID) [PMID 33961781]; MGARP (BioGRID) [PMID 33961781]; MLNR (BioGRID) [PMID 33961781]; MTNR1B (IntAct/BioGRID) [PMID 26514267]; NABP2 (BioGRID) [PMID 20133760].
INTS1 interacts with NDUFS7 (IntAct/BioGRID) [PMID 28514442, 33961781]; NELFA (DIP) [PMID 18562274]; NELFB (DIP) [PMID 18562274]; NELFCD (DIP) [PMID 18562274]; NELFE (DIP) [PMID 18562274]; NPAS1 (BioGRID) [PMID 33961781]; NPTN (BioGRID) [PMID 33961781]; NPY2R (IntAct/BioGRID) [PMID 28514442, 33961781]; NR2C2 (BioGRID) [PMID 30463901]; NTRK1 (BioGRID) [PMID 25921289]; OCIAD1 (BioGRID) [PMID 33961781]; OPALIN (BioGRID) [PMID 33961781]; OPRL1 (BioGRID) [PMID 33961781]; OPRM1 (IntAct/BioGRID) [PMID 28514442, 33961781]; OSTM1 (BioGRID) [PMID 33961781]; P2RY10 (BioGRID) [PMID 33961781]; P2RY2 (BioGRID) [PMID 33961781]; P2RY8 (BioGRID) [PMID 33961781]; PARP1 (BioGRID) [PMID 34079125, 35013556]; PLEKHA4 (BioGRID) [PMID 31091453]; PLPPR2 (BioGRID) [PMID 33961781]; POLR2A (DIP/BioGRID) [PMID 18562274, 20133760]; POLR2B (DIP/BioGRID) [PMID 18562274, 20133760, 35271311]; POLR2C (IntAct/DIP) [PMID 18562274]; POLR2E (DIP/BioGRID) [PMID 18562274, 35271311].
INTS1 interacts with POLR2F (BioGRID) [PMID 35271311]; POLR2H (DIP/BioGRID) [PMID 18562274, 20133760]; POLR2J (DIP) [PMID 18562274]; POLR2K (BioGRID) [PMID 35271311]; PPP1CB (BioGRID) [PMID 20133760]; PPP2CA (IntAct/BioGRID) [PMID 20133760, 26496610, 28330616, 34004147, 35271311]; PPP2CB (BioGRID) [PMID 20133760, 26496610]; PPP2R1A (IntAct/BioGRID) [PMID 20133760, 26496610, 28330616, 33961781]; PPP2R1B (BioGRID) [PMID 20133760]; PRKN (BioGRID) [PMID 35256949]; PRMT5 (DIP) [PMID 18562274]; PRNP (BioGRID) [PMID 36543142]; PROKR1 (BioGRID) [PMID 33961781]; PTH1R (BioGRID) [PMID 33961781]; RAC2 (BioGRID) [PMID 31871319]; RECQL5 (DIP) [PMID 18562274]; RNF123 (BioGRID) [PMID 29676528]; RNF4 (BioGRID) [PMID 29180619]; RPA1 (BioGRID) [PMID 24332808]; RPA2 (BioGRID) [PMID 24332808]; RPA3 (BioGRID) [PMID 24332808]; RPAP2 (BioGRID) [PMID 17643375]; RPAP3 (BioGRID) [PMID 17643375]; RYBP (IntAct) [PMID 34316702]; SEM1 (BioGRID) [PMID 35271311].
INTS1 interacts with SIRT7 (BioGRID) [PMID 22586326]; SKA1 (IntAct/BioGRID) [PMID 26496610]; SLAMF1 (BioGRID) [PMID 26186194]; SLC2A1 (BioGRID) [PMID 33961781]; SMC3 (BioGRID) [PMID 31010829]; SNCA (BioGRID) [PMID 36634849]; SNW1 (IntAct/BioGRID) [PMID 20467437]; SOX2 (IntAct/BioGRID) [PMID 23667531]; SSR2 (BioGRID) [PMID 33961781]; SSRP1 (BioGRID) [PMID 35271311]; ST8SIA1 (BioGRID) [PMID 26186194]; STARD3NL (BioGRID) [PMID 33961781]; STING1 (IntAct) [PMID 29251827]; STK16 (BioGRID) [PMID 33961781]; SUPT5H (DIP/BioGRID) [PMID 18562274, 29395067, 35271311]; SUPT6H (DIP) [PMID 18562274]; SUZ12 (BioGRID) [PMID 27634302]; TCEA1 (DIP/BioGRID) [PMID 17643375, 18562274]; TCN2 (BioGRID) [PMID 33961781]; TERF2IP (BioGRID) [PMID 34079125]; TGOLN2 (IntAct/BioGRID) [PMID 26186194, 28514442, 33961781]; TIPARP (BioGRID) [PMID 35439318]; TMEM130 (BioGRID) [PMID 33961781]; TMEM184A (BioGRID) [PMID 33961781]; TOP3B (BioGRID) [PMID 35748872].
INTS1 interacts with TRIM67 (BioGRID) [PMID 36215168]; USP43 (BioGRID) [PMID 26496610]; VIPR1 (BioGRID) [PMID 33961781]; VIPR2 (BioGRID) [PMID 33961781]; VIRMA (BioGRID) [PMID 29507755]; WDR76 (BioGRID) [PMID 27248496]; ZMYND8 (BioGRID) [PMID 20133760]; ZNF687 (BioGRID) [PMID 20133760].
INTS1 is in a complex with INTS10 (IntAct/CORUM) [PMID 14681455, 16239144, 32647223, 32697989, 33548203]; INTS11 (IntAct/CORUM) [PMID 14681455, 16239144, 32647223, 32697989, 33548203]; INTS12 (IntAct/CORUM) [PMID 14681455, 16239144, 32647223, 32697989, 33548203]; INTS13 (IntAct) [PMID 14681455, 32647223, 32697989, 33548203]; INTS14 (IntAct) [PMID 14681455, 32647223, 32697989, 33548203]; INTS2 (IntAct/CORUM) [PMID 14681455, 16239144, 32647223, 32697989, 33548203]; INTS3 (IntAct/CORUM) [PMID 14681455, 16239144, 32647223, 32697989, 33548203]; INTS4 (IntAct/CORUM) [PMID 14681455, 16239144, 32647223, 32697989, 33548203]; INTS5 (IntAct/CORUM) [PMID 14681455, 16239144, 32647223, 32697989, 33548203]; INTS6 (IntAct/CORUM) [PMID 14681455, 16239144, 32647223, 32697989, 33548203]; INTS7 (IntAct/CORUM) [PMID 14681455, 16239144, 32647223, 32697989, 33548203]; INTS8 (IntAct/CORUM) [PMID 14681455, 16239144, 32647223, 32697989, 33548203]; INTS9 (IntAct/CORUM) [PMID 14681455, 16239144, 32647223, 32697989, 33548203]; POLR2A (CORUM) [PMID 16239144]; POLR2B (CORUM) [PMID 16239144].